GO term: dynein complex
Species: Aspergillus nidulans FGSC A4
Database: Gene Ontology annotations
Description: Any of several large complexes that contain two or three dynein heavy chains and several light chains, and have microtubule motor activity.
Identifier: GO:0030286
Parent terms: is a microtubule associated complex; is a catalytic complex
Child terms with annotated genes: cytoplasmic dynein complex (6)
Aspect: cellular component
Evidence codes: IDA direct assay; IEA electronic annotation

Genes annotated directly (3):
- ANIA_01333 (protein tctexA): part of, IDA PMID:19837669
- nudA (dynein heavy chain): part of, IEA
- nudG (dynein light chain nudG): part of, IEA

Further genes annotated to more specific terms (3):
- ANIA_01953 (actin-related protein ArpA)
- ANIA_04664 (protein nudN)
- nudI (protein nudI)
